# regulation of skeletal muscle tissue development

Organism: Homo sapiens
Source: Harmonizome dataset GO Biological Process Annotations 2015
Set type: biological process

Any process that modulates the frequency, rate or extent of skeletal muscle tissue development. (Gene Ontology, GO_0048641)

Genes (42):
- ACVR1 (activin A receptor type 1)
- BCL2 (BCL2 apoptosis regulator)
- BMAL1 (basic helix-loop-helix ARNT like 1)
- CDON (cell adhesion associated, oncogene regulated)
- CYP26B1 (cytochrome P450 family 26 subfamily B member 1)
- DDX17 (DEAD-box helicase 17)
- DDX5 (DEAD-box helicase 5)
- DKK1 (dickkopf Wnt signaling pathway inhibitor 1)
- FBXO22 (F-box protein 22)
- GPC1 (glypican 1)
- HDAC4 (histone deacetylase 4)
- HDAC5 (histone deacetylase 5)
- HDAC9 (histone deacetylase 9)
- HMGCR (3-hydroxy-3-methylglutaryl-CoA reductase)
- KLHL41 (kelch like family member 41)
- MEF2C (myocyte enhancer factor 2C)
- MEGF10 (multiple EGF like domains 10)
- MSTN (myostatin)
- MYF5 (myogenic factor 5)
- MYF6 (myogenic factor 6)
- MYOCD (myocardin)
- MYOD1 (myogenic differentiation 1)
- MYOG (myogenin)
- NR1D2 (nuclear receptor subfamily 1 group D member 2)
- NRAS (NRAS proto-oncogene, GTPase)
- RPS6KB1 (ribosomal protein S6 kinase B1)
- S100B (S100 calcium binding protein B)
- SHH (sonic hedgehog signaling molecule)
- SHOX2 (SHOX homeobox 2)
- SIX1 (SIX homeobox 1)
- SIX4 (SIX homeobox 4)
- SOX17 (SRY-box transcription factor 17)
- TBX1 (T-box transcription factor 1)
- TCF7L2 (transcription factor 7 like 2)
- TGFB1 (transforming growth factor beta 1)
- TSC22D3 (TSC22 domain family member 3)
- TWIST1 (twist family bHLH transcription factor 1)
- UQCC2 (ubiquinol-cytochrome c reductase complex assembly factor 2)
- USP19 (ubiquitin specific peptidase 19)
- USP2 (ubiquitin specific peptidase 2)
- WNT10B (Wnt family member 10B)
- YBX3 (Y-box binding protein 3)

Link: http://amigo.geneontology.org/amigo/term/GO:0048641
